Transcription factor: GSX2 (GS homeobox 2)
Species: Homo sapiens
Database: ChEA3 tissue library, skin
Content: genes co-expressed with the factor in samples of this tissue

Co-expressed genes (300):
AC091813.2, TPPP2, AP000322.53, CH507-396I9.3, VN1R69P, DEFB103A, DEFB103B, SYCN, TNRC18P1, RP11-18M17.1, RNF223, RP11-118B18.3, ACTR3BP4, MARK2P8, RNASE7, NWD2, MCCD1P2, C7orf57, FCHSD1, THAP12P3, PLCXD2, SDR9C7, LL0XNC01-131B10.2, OACYLP, HNRNPA1P27,
CTD-2410N18.5, ADAD1P2, LCE1B, OR10AH1P, LCE4A, PTF1A, RP1-43O17.2, TEX12, RP11-22N12.2, ARC, RASGEF1B, ACP7, KLK9, XKRX, KRT23, AP000568.2, HSPD1P10, CLDN17, PSG7, MYCT1, TRBV23OR9-2, FKBP15, EIF4HP1, MARK2P6, KRT8P19,
PYDC1, NLRP10, ATP5PD, KRT17P6, ANKRD30BP3, ST13P12, LCE3E, FBXW4P1, SEC13P1, SLC10A6, OVOL1, RP11-314N13.10, YOD1, LDC1P, SCX, SATL1, LCE2C, OR7E41P, GADD45B, SLC6A14, RNF222, OASL, MSMP, TRPV3, PLCXD1,
IFNL3P1, ZNF57, IL20, OR14I1, PNP, LSMEM1, CHIC2, LNX1, LCE2D, RASD2, EIF4A1, RPEP6, USP2, SIRT1, TAGLN3, CARD18, DENND1C, PRR9, TMPRSS11F, ACTR3BP5, SDCBP2, PPP1R15A, AC108059.1, AKR1D1P1, ABHD17AP9,
RNF225, RP4-717M23.2, RNASE13, PCMTD1P2, DHDH, RP11-468N14.6, SIGLEC17P, RNF103-CHMP3, LCE1C, CCK, ARL5B, PELI1, ZNRF4, LCE1A, OR4C46, NEUROG3, DHRS9, HCG4, CRB3, PLPPR5, DEDD2, RP11-506B6.5, ELL, SPINK1, KLHL21,
HSPB8, SOWAHC, MPZL3, FTCD, RP4-539M6.18, OR4C48P, ARRDC4, TMEM238L, IL6RP1, LCE6A, ZNF165, KB-1410C5.1, AQP12A, SERPINB7, MAFF, RP11-142C4.4, TAF1D, AC073135.8, CICP6, ADAM20P1, RNASE8, RP11-64B16.2, PRSS22, TRBV12-5, VPS4B,
RP11-321E2.7, SCNN1D, AC009091.1, MAFA, PSORS1C1, RP11-392L5.2, GS1-184P14.2, CSRNP1, EIF4A2, ESYT3, OR1M1, IFNL4, MAP1LC3B2, USP38, UBE2D3, GCOM1, CTD-2533G20.1, KCNK1, RP11-114H7.2, RP11-113D6.3, RP11-321E2.8, KCNK16, RP11-356O22.4, RLF, TMEM86A,
CFAP53, PCMTD1P1, TMPRSS13, PABPC1P7, MBD1, NEU2, RP11-335M9.1, ATF3, RNF39, HES4, RP11-476I15.6, ALDH7A1P2, TENT5B, DAPP1, CALB2, HSPA8P8, BCRP8, HCG4P11, INSM2, CTB-102L5.4, GLB1L2, RP3-399J4.2, HMOX1, IL6R, RELT,
SLC25A25, ATG2A, IGLV3-2, SYT14P1, MARCHF7, ELMOD1, IL38, ELOVL7, KRT17P2, PFKFB2, RP1-52J10.9, KBTBD8, GU182353.1, MTCYBP31, SMCR8, H2AC2P, SREK1IP1, ZNF841, CSKMT, AC005559.3, LYPD5, DUX4L29, JSRP1, CLIC5, RP11-96C23.12,
CREBRF, SERPINA9, RPS20P23, LCE1D, ADAP2, GALR3, TAF4B, TMEM45B, FEM1C, ABHD16B, LIPM, GPSM1, RAET1E, RPL37P6, AZGP1, TRIM15, RP11-378I6.2, ABCB11, FAM90A18, FAM90A19, SDAD1P1, AC079325.5, TBC1D9, RDH13, NUP58,
POU1F1, HSPA1B, TCP11L2, CNST, EIF1AXP1, ABL2, TNFRSF12A, IER5, SHISA7, ITPKC, AQP9, AC078974.2, RP11-216M21.9, RP1-20N18.10, RAB9AP1, RAB9AP3, MAB21L4, UBL3, GBA2, RP11-162O14.1, RP11-162O14.2, HCG4B, RP11-107K17.2, PHKBP2, RP11-689E3.2,
ST13P20, OR5F2P, GEM, GLRX5, RP11-104H15.12, PSG11, CLN8, MTND4P34, ILRUN, PLB1, C12orf56, RP11-1006G14.5, SERTAD1, AP002884.2, MSRB1P1, RP5-1061H20.3, OR11H5P, IQCF1, RP11-56P9.8, IL1R2, LCE1F, CTD-2022H16.1, FAM131A, DMKN, PSG9
